response to oxidative stress
Escherichia coli K-12, Gene Ontology annotations

Any process that results in a change in state or activity of a cell or an organism (in terms of movement, secretion, enzyme production, gene expression, etc.) as a result of oxidative stress, a state often resulting from exposure to high levels of reactive oxygen species, e.g. superoxide anions, hydrogen peroxide (H2O2), and hydroxyl radicals.

Identifier: GO:0006979
Parent terms: is a response to stress
Child terms with annotated genes: response to reactive oxygen species (44); response to hydroperoxide (5); cellular response to oxidative stress (37)
Aspect: biological process
Evidence codes: IBA biological aspect of ancestor; IDA direct assay; IEA electronic annotation; IEP expression pattern; IGI genetic interaction; IMP mutant phenotype; NAS non-traceable author statement

Genes annotated directly (50):
- yidH (DUF202 domain-containing inner membrane protein YidH): acts upstream of or within, IMP PMID:24580753
- wrbA (NAD(P)H:quinone oxidoreductase): acts upstream of or within, IEP PMID:15489429
- lpd (lipoamide dehydrogenase): acts upstream of or within, IMP PMID:24580753 | involved in, IEA
- gpmM (2,3-bisphosphoglycerate-independent phosphoglycerate mutase): acts upstream of or within, IMP PMID:24580753
- osmC (osmotically inducible peroxiredoxin OsmC): acts upstream of or within, IMP PMID:11281321 | involved in, IEA
- cysD (sulfate adenylyltransferase subunit 2): acts upstream of or within, IMP PMID:24580753
- azoR (FMN dependent NADH:quinone oxidoreductase): acts upstream of or within, IMP PMID:11583992 | involved in, IBA
- ytfK (stringent response modulator YtfK): acts upstream of or within, IMP PMID:29148366
- oxyR (DNA-binding transcriptional dual regulator OxyR): acts upstream of or within, IDA PMID:11443091
- Hsp33: acts upstream of or within, IDA PMID:10025400; IDA PMID:19013278
- bcp (thiol peroxidase): acts upstream of or within, IMP PMID:10644761
- lhr (ATP-dependent helicase Lhr): acts upstream of or within, IMP PMID:37452011
- yfdK (putative tail fiber assembly protein YfdK): acts upstream of or within, IMP PMID:21266997
- sodA (superoxide dismutase (Mn)): acts upstream of or within, IMP PMID:7730258
- sufA (iron-sulfur cluster insertion protein SufA): acts upstream of or within, IEP PMID:15009899; IMP PMID:15009899
- patZ (peptidyl-lysine N-acetyltransferase): acts upstream of or within, IMP PMID:21703240
- efeO (Fe(2(+)) transport system protein EfeO): acts upstream of or within, IMP PMID:20128927
- msrB (methionine sulfoxide reductase B): involved in, IGI with recA PMID:33605213; IEA
- ybeQ (Sel1 repeat-containing protein YbeQ): acts upstream of or within, IMP PMID:24580753
- ubiH (2-octaprenyl-6-methoxyphenol 4-hydroxylase): acts upstream of or within, IMP PMID:1339425
- fumC (fumarase C): acts upstream of or within, IEP PMID:1631070
- katG (catalase/hydroperoxidase HPI): acts upstream of or within, IEP PMID:8779563 | involved in, IEA
- ychF (redox-responsive ATPase YchF): acts upstream of or within, IEP PMID:23139412; IMP PMID:23139412
- yaaU (putative transporter YaaU): acts upstream of or within, IMP PMID:24580753
- msrA (methionine sulfoxide reductase A): involved in, IMP PMID:11481433; IGI with recA PMID:33605213; IEA
- yhbO (protein/nucleic acid deglycase 2): acts upstream of or within, IMP PMID:17933887
- soxR (DNA-binding transcriptional dual regulator SoxR): acts upstream of or within, IMP PMID:1696718 | involved in, IEA
- ftsP (cell division protein FtsP): acts upstream of or within, IMP PMID:17766410
- ydbK (putative pyruvate-flavodoxin oxidoreductase): acts upstream of or within, IMP PMID:22515487 | involved in, IBA
- sufE (sulfur carrier protein SufE): acts upstream of or within, IEP PMID:19919618; IMP PMID:19919618
- napF (ferredoxin-type protein): acts upstream of or within, IMP PMID:24580753
- rseC (regulatory protein RseC): involved in, IMP PMID:24580753
- putA (fused DNA-binding transcriptional repressor/proline dehydrogenase/1-pyrroline-5-carboxylate dehydrogenase PutA): acts upstream of or within, IMP PMID:25384482
- adhE (fused acetaldehyde-CoA dehydrogenase and Fe-dependent alcohol dehydrogenasealdehyde/alcohol dehydrogenase AdhE): acts upstream of or within, IMP PMID:12783863
- ybhJ (putative hydratase YbhJ): acts upstream of or within, IMP PMID:24580753
- fre (NAD(P)H-flavin reductase): acts upstream of or within, IMP PMID:24580753
- icd (isocitrate dehydrogenase): acts upstream of or within, IMP PMID:24580753
- katE (catalase HPII): acts upstream of or within, IMP PMID:6319370 | involved in, IEA; IBA
- yfcG (disulfide bond oxidoreductase YfcG): acts upstream of or within, IMP PMID:17018556
- acnA (aconitate hydratase 1): acts upstream of or within, IDA PMID:12486059
- ahpC (alkyl hydroperoxide reductase, AhpC component): involved in, NAS PMID:28270505; IEA; IBA
- yfdO (protein YdfO): acts upstream of or within, IMP PMID:21266997
- nfuA (iron-sulfur cluster carrier protein NfuA): acts upstream of or within, IMP PMID:18339628
- ftnA (ferritin iron storage protein): involved in, IDA PMID:18618270
- clpA (ATP-dependent Clp protease ATP-binding subunit ClpA): acts upstream of or within, IMP PMID:24580753
- ahpF (alkyl hydroperoxide reductase, AhpF component): involved in, NAS PMID:28270505
- yfdS (protein YfdS): acts upstream of or within, IMP PMID:21266997
- degP (periplasmic serine endoprotease DegP): acts upstream of or within, IEP PMID:10517331
- sufD (Fe-S cluster scaffold complex subunit SufD): acts upstream of or within, IMP PMID:24580753
- sseA (3-mercaptopyruvate sulfurtransferase): acts upstream of or within, IMP PMID:28533366

Genes annotated directly: involved in, IEA (4):
ytfE, iprA, btuE, rclA

Complexes and other annotated entities (1):
- Alkyl hydroperoxide reductase complex: involved in, NAS PMID:28270505

Further genes annotated to more specific terms (54):
- ariR (putative two-component system connector protein AriR)
- barA (sensor histidine kinase BarA)
- BipP
- ccp (cytochrome c peroxidase)
- cnoX (chaperedoxin)
- cybB (superoxide oxidase)
- eamA (cysteine/O-acetylserine exporter EamA)
- fpr (flavodoxin/ferredoxin-NADP(+) reductase)
- gor (glutathione reductase (NADPH))
- grxA (reduced glutaredoxin 1)
- grxC (reduced glutaredoxin 3)
- gstA (glutathione S-transferase GstA)
- hcp (protein S-nitrosylase)
- hemF (coproporphyrinogen III oxidase)
- hprS (sensor histidine kinase HprS)
- iraD (anti-adaptor protein IraD)
- kefC (K(+) : H(+) antiporter KefC)
- lfgB (CP4-57 prophage protease)
- mdaB (NADPH:quinone oxidoreductase MdaB)
- mdtK (multidrug efflux pump MdtK)
- mltC (membrane-bound lytic murein transglycosylase C)
- mntH (Mn(2(+)):H(+) symporter)
- msrP (protein-L-methionine sulfoxide reductase catalytic subunit MsrP)
- pdeF (cyclic di-GMP phosphodiesterase PdeF)
- pgi (glucose-6-phosphate isomerase)
- rclB (hypochlorite stress response protein RclB)
- rclC (DUF417 domain-containing inner membrane protein RclC)
- rpmF (50S ribosomal subunit protein L32)
- sodB (superoxide dismutase (Fe))
- sodC (superoxide dismutase (Cu-Zn))
- tatD (3' -> 5' ssDNA/RNA exonuclease TatD)
- tpx (lipid hydroperoxide peroxidase)
- trxB (thioredoxin reductase)
- uspD (universal stress protein D)
- uspE (universal stress protein E)
- yaaA (DNA binding and peroxide stress response protein YaaA)
- yajL (protein/nucleic acid deglycase 3)
- yajQ (nucleotide binding protein YajQ)
- ycfJ (PF05433 family protein YcfJ)
- ychH (stress-induced protein)
- ydeI (BOF family protein YdeI)
- ydhL (DUF1289 domain-containing protein YdhL)
- yfcF (glutathione S-transferase YfcF)
- yggE (DUF541 domain-containing protein YggE)
- yggX (putative Fe(2(+))-trafficking protein)
- ygiW (BOF family protein YgiW)
- yhcN (DUF1471 domain-containing stress-induced protein YhcN)
- yieF (quinone reductase)
- yjaA (stress response protein)
- yncG (putative glutathione S-transferase YncG)
- yodD (stress-induced protein)
- yqhA (UPF0114 family protein YqhA)
- yqhD (NADPH-dependent aldehyde reductase YqhD)
- zinT (metal-binding protein ZinT)
